# nuclear export signal receptor activity

Organism: Schizosaccharomyces pombe
Source: Gene Ontology annotations
Aspect: molecular function
Evidence codes: EXP inferred from experiment; IBA biological aspect of ancestor; IDA direct assay; IEA electronic annotation; IMP mutant phenotype

Combining with a nuclear export signal (NES) on a cargo to be transported, to mediate transport of a the cargo through the nuclear pore, from the nuclear lumen to the cytoplasm. The cargo can be either a RNA or a protein.

Genes annotated directly (6):
- kap109 (karyopherin/importin beta family nuclear export signal receptor Kap109): enables, IBA
- crm1 (karyopherin/importin beta family nuclear export signal receptor Crm1): enables, EXP (has input sty1; part of protein export from nucleus) PMID:10233152; IDA (part of protein export from nucleus) PMID:10430904; EXP (has input mid1; part of protein export from nucleus) PMID:10930468; IDA (has input pap1) PMID:12100563; 10 more
- mtr10 (karyopherin Mtr10): enables, IBA
- kap111 (karyopherin Kap111): enables, IBA
- los1 (karyopherin exportin-T Los1): enables, EXP (has input SO:0000253) PMID:19680239
- msn5 (karyopherin): enables, IEA; IBA

Identifier: GO:0005049
Synonyms: NES receptor
Parent terms: is a nucleocytoplasmic carrier activity
